Organism: Escherichia coli K-12
Source: Gene Ontology annotations
Aspect: molecular function
Evidence codes: IDA direct assay; ISM sequence model

Genes annotated directly (2):
- hyfG (hydrogenase 4 catalytic subunit HyfG): enables, ISM PMID:9387241
- nikA (Ni(2(+)) ABC transporter periplasmic binding protein): enables, IDA PMID:23314594

Further genes annotated to more specific terms (126):
- acnA (aconitate hydratase 1)
- acnB (AcnB)
- aegA (putative oxidoreductase AegA)
- aslB (putative anaerobic sulfatase maturation enzyme AslB)
- bfd (bacterioferritin-associated ferredoxin)
- bioB (biotin synthase)
- cysI (sulfite reductase, hemoprotein subunit)
- dinG (ATP-dependent DNA helicase DinG)
- dmsA (dimethyl sulfoxide reductase subunit A)
- dmsB (dimethyl sulfoxide reductase subunit B)
- dppD (dipeptide ABC transporter ATP binding subunit DppD)
- edd (phosphogluconate dehydratase)
- epmB (lysine 2,3-aminomutase)
- erpA
- fadH (2,4-dienoyl-CoA reductase)
- fdhF (formate dehydrogenase H)
- fdnG (formate dehydrogenase N subunit alpha)
- fdnH (formate dehydrogenase N subunit beta)
- fdoG (formate dehydrogenase O subunit alpha)
- fdoH (formate dehydrogenase O subunit beta)
- fdx (reduced ferredoxin)
- feoC (Fe(2(+)) transport protein FeoC)
- fhuF (ferric-siderophore reductase FhuF)
- fnr (DNA-binding transcriptional dual regulator FNR)
- frdB (fumarate reductase)
- fumA (fumarase A)
- fumB (fumarase B)
- glcF (glycolate dehydrogenase,)
- glpC (anaerobic glycerol-3-phosphate dehydrogenase subunit C)
- gltD (glutamate synthase subunit GltD)
- grxD (glutaredoxin 4)
- hcaC (putative 3-phenylpropionate/cinnamate dioxygenase ferredoxin subunit)
- hcaE (putative 3-phenylpropionate/cinnamate dioxygenase subunit alpha)
- hcp (protein S-nitrosylase)
- hcr (NADH oxidoreductase)
- hemN (coproporphyrinogen III dehydrogenase)
- hemW (heme chaperone HemW)
- hyaA (hydrogenase 1 small subunit)
- hybA (hydrogenase 2)
- hybO (hydrogenase 2 small subunit)
- hycB (hydrogenase 3)
- hycF (hydrogenase 3)
- hycG (hydrogenase 3)
- hyfH (hydrogenase 4 component H)
- hyfI (hydrogenase 4 catalytic subunit HyfI)
- hypD (Fe-(CN)2CO cofactor assembly scaffold protein HypD)
- ibaG (acid stress protein IbaG)
- ilvD (dihydroxy-acid dehydratase)
- iscA
- iscS (cysteine desulfurase IscS)
- iscU (scaffold protein for)
- ispG ((E)-4-hydroxy-3-methylbut-2-enyl-diphosphate synthase (flavodoxin))
- ispH (4-hydroxy-3-methylbut-2-enyl diphosphate reductase)
- leuC (3-isopropylmalate dehydratase subunit LeuC)
- lipA (lipoyl synthase)
- miaB (isopentenyl-adenosine A37 tRNA methylthiolase)
- moaA (GTP 3',8'-cyclase)
- mrp (P-loop NTPase family protein Mrp)
- mutY (adenine DNA glycosylase)
- nadA (quinolinate synthase)
- napA (periplasmic nitrate reductase subunit NapA)
- napF (ferredoxin-type protein)
- narG (nitrate reductase A subunit alpha)
- narH (nitrate reductase A subunit beta)
- narY (nitrate reductase Z subunit beta)
- narZ (nitrate reductase Z subunit alpha)
- nfuA
- nirB (nitrite reductase (NADH) large subunit)
- nirD (nitrite reductase (NADH) small subunit)
- nrdG (anaerobic ribonucleoside-triphosphate reductase activating protein)
- nrfC (putative menaquinol-cytochrome c reductase 4Fe-4S subunit)
- nth (endonuclease III)
- nuoB (NADH:quinone oxidoreductase subunit B)
- nuoE (NADH:quinone oxidoreductase subunit E)
- nuoF (NADH:quinone oxidoreductase subunit F)
- nuoG (NADH:quinone oxidoreductase subunit G)
- nuoI (NADH:quinone oxidoreductase subunit I)
- paaE (phenylacetyl-CoA 1,2-epoxidase, reductase subunit)
- paoA (aldehyde dehydrogenase, Fe-S subunit)
- paoB (aldehyde dehydrogenase, FAD-binding Fe-S subunit)
- pflA (pyruvate formate-lyase activating enzyme)
- pflC (putative pyruvate formate-lyase 2 activating enzyme PflC)
- phnJ (carbon-phosphorus lyase core complex subunit PhnJ)
- preA (dihydropyrimidine dehydrogenase (NAD(+)) subunit PreA)
- preT (dihydropyrimidine dehydrogenase (NAD(+)) subunit PreT)
- prpD (2-methylcitrate dehydratase)
- queE (putative 7-carboxy-7-deazaguanine synthase QueE)
- queG (epoxyqueuosine reductase)
- rimO (ribosomal protein S12 methylthiotransferase RimO)
- rlmD (23S rRNA m(5)U1939 methyltransferase)
- rlmN (23S rRNA m(2)A2503 methyltransferase/tRNA m(2)A37 methyltransferase)
- rsxB (SoxR)
- rsxC (SoxR)
- sdaA (L-serine deaminase I)
- sdaB (L-serine deaminase II)
- sdhB (succinate:quinone oxidoreductase,)
- soxR (DNA-binding transcriptional dual regulator SoxR)
- sufA
- sufB
- tdcG (L-serine deaminase III)
- thiC (phosphomethylpyrimidine synthase)
- thiH (2-iminoacetate synthase)
- trhP (tRNA wobble base hydroxylation protein TrhP)
- ttcA (tRNA cytosine(32) 2-sulfurtransferase TtcA)
- ubiU (ubiquinone biosynthesis protein UbiU)
- ubiV (ubiquinone biosynthesis protein UbiV)
- xdhC (putative xanthine dehydrogenase)
- ybhJ (putative hydratase YbhJ)
- ybiY (putative pyruvate formate-lyase activating enzyme YbiY)
- ycbX (6-N-hydroxylaminopurine resistance protein)
- ydeM (putative anaerobic sulfatase maturation enzyme YdeM)
- ydeP (putative oxidoreductase YdeP)
- ydhV (putative oxidoreductase YdhV)
- ydiJ (D-2-hydroxyglutarate dehydrogenase)
- yeaW (carnitine monooxygenase subunit YeaW)
- yeaX (carnitine monooxygenase subunit YeaX)
- yfaE (ferredoxin-like diferric-tyrosyl radical cofactor maintenance protein YfaE)
- ygfK (putative oxidoreductase, Fe-S subunit)
- ygfT (putative oxidoreductase YgfT)
- ygiQ (radical SAM superfamily protein YgiQ)
- yhcC (radical SAM family oxidoreductase YhcC)
- yjjW (putative glycyl-radical enzyme activating enzyme YjjW)
- ykgF (putative amino acid dehydrogenase with NAD(P)-binding domain and ferridoxin-like domain)
- ynfE (putative selenate reductase YnfE)
- ynfF (putative selenate reductase YnfF)
- yoaA (ATP-dependent DNA helicase YoaA)

GO term: metal cluster binding
Binding to a cluster of atoms including both metal ions and nonmetal atoms, usually sulfur and oxygen. Examples include iron-sulfur clusters and nickel-iron-sulfur clusters.
Identifier: GO:0051540
Parent terms: is a small molecule binding
Child terms with annotated genes: iron-sulfur cluster binding (126)
